MP_DILATED_HEART_ATRIUM
Mus musculus, MSigDB 2026.2.Mm, Mammalian Phenotype Ontology

the luminal space of one or both of the upper chambers of the heart is increased in volume or area, usually with an increase of contained fluid

Exact source: MP:0003140

Members (48):
Abl1, Ackr3, Cap2, Cmya5, Crkl, Cyp51, Epha3, Erbb2, Fbn1, Fgf16, Fgf9, Fkbp1a, Gata4, Grk2, Gys1, Hdac7, Hey2, Htr2b, Ighmbp2, Jarid2, Kidins220, Lemd2, Lmna, Ly6e, Mrtfa,
Mybpc3, Myh10, Myh6, Myo18b, Myoz2, Nebl, Nkx2-5, Nrp1, Ntf3, Osr1, Pdgfrb, Pdlim7, Pierce1, Rxra, Sema3a, Speg, Srsf10, Tbx20, Tbx5, Th, Trex1, Vcan, Zfpm2
